Organism: Homo sapiens
Source: ChEA3 tissue library, retina
Content: genes co-expressed with the factor in samples of this tissue

Co-expressed genes (300):
CADM3 NSG2 KLHDC8A GATB GRIA1 FEZF2 SORCS2 NNAT RGS8 RHBDL3 ZDHHC8BP DIPK1C TFAP2B LGI4 TRIM67 RASA4 PCYT1B CASTOR3P METTL3 KDR TBX2 FAM168A GRIA4 CACNA2D2 TRIB2
VSTM2B SOX2 ZSWIM5 MAB21L1 C3orf70 FXYD6 LRRN3 ABAT AIF1L SYT11 GDPD2 B3GALT2 PTPRO BMAL1 NR2E1 NES NCAM1 RBM4B ASTN1 DCLK2 GTF2IRD2B CELF5 CELF4 FABP7 DSCAM
SORCS1 IP6K2 PJA1 HEYL RIMS3 PREX1 FBXW7 CGN TTYH1 MAP6 CDH20 ZNF423 MYT1 KCTD15 SEMA6A SPON1 CRHR1 ZNF821 MPO SEMA5B MSI1 RASSF4 EML1 MVB12B FYN
ZNF521 TRIM9 MTURN RGS16 MTERF2 MYO15B RIMBP2 CNTNAP4 SRGAP3 PIP4K2B PLCH1 JPH4 LY6H TMTC2 PTPRD MTERF4 SEPTIN6 USP47 MGARP SIX6 KMT5B AGO4 MCF2L SYT6 CRB1
NLGN4X PDZD4 ACTL6B SLC25A27 MATCAP1 PAK3 RNF144A GABBR2 LSM11 RBM5 SCN2A DTX4 KIT SALL3 SHD ANGPTL1 MAGI1 DENND11 SMPD3 CUX2 LANCL2 TMEM35A THSD7A BHLHE22 ZNF248
NLGN3 ARK2C GABBR1 PRSS35 RNF112 C2CD5 TOX3 ANKS1A PHF2 TMTC4 STON1 CXXC4 ADARB1 MEGF10 ZCCHC12 KCNQ2 PHLPP1 PLPPR1 BRSK2 IL1RAPL2 EPHA3 MGAT3 DCAF8 TRH CLASP2
CELF2 EPM2AIP1 YTHDC1 PKIA MAPT ST6GAL2 SLAIN1 ABCC8 ATL1 PCDH8 SNN NRCAM MAGEE2 INPP5F GPR153 SLC35F1 STMN4 NEUROD4 MUM1 GPM6A FAM219B PAK5 KIDINS220 MOB3B HEATR5B
LMBR1L CA10 RAX ARHGAP33 ZNF536 ZNF135 KDM3B RND2 ZNF662 BTRC NWD2 DCLK1 ZNF641 FAM110B GRIN3A MDGA1 CLK1 PTPN5 DOP1A TAGLN3 AMY2B RNF146 LRRC49 ANP32A DLG2
MIR9-1HG ST18 USP43 TUBB2A AP4B1 IGLON5 JAKMIP2 SSBP2 CTNNBIP1 CELF3 CD200 SBK1 B3GALNT1 BARHL2 NPTX2 IRX5 GPM6B MAPK8 BEND5 P2RY1 ADGRA1 OLFM3 CRMP1 TRAK1 KLC4
ASCL1 TMEM132D ULK3 DNMT3A ATXN7L3B ZNF608 VPS45 SHF RP11-798K23.5 BTBD8 PHC1 SUPT7L MEIS1 ATCAY GDAP1L1 LETM1P2 KLF12 IGSF9 EPB41 GRIK2 CLK4 ARHGEF7 MEX3A ZSCAN26 EFS
LRRTM2 GTF2IP1 SRSF5 PDE4B GRM3 PARP6 C11orf87 LYSMD4 AKAP7 ZNF577 GRIK3 WDR48 NRXN3 SRRM4 WDR19 BSDC1 MKRN1 STRIP1 CACNG5 PSD2 DAPK1 TMEM178A RASA4B TSPOAP1 ADAMTS18
LUC7L BACH2 BMERB1 ZFP62 EPHB2 CADPS VSX1 ELF2 ARHGEF26 SAMD14 B3GLCT RTN1 RALGPS1 SLC1A7 SATB1 FAM184B COX20 VIPR2 MACROH2A1 ARGLU1 RD3L EFNB2 TCF4 NXF2B PAX6

Transcription factor: VSX2 (visual system homeobox 2)
